# abnormal defecation

Organism: Mus musculus
Source: Mouse Genome Informatics, Mammalian Phenotype annotations of single-gene genotypes

anomaly in the discharge of feces from the body

Genes whose perturbation gives this phenotype (14):
- Ret (ret proto-oncogene): Ret<tm1Heno>/Ret<tm2(RET)Jmi> PMID:20392943
- Wfs1 (wolframin ER transmembrane glycoprotein): Wfs1<tm1Yoka>/Wfs1<tm1Yoka> PMID:18343518
- Oxt (oxytocin): Oxt<tm1Wsy>/Oxt<+> PMID:9181490
- Aebp2 (AE binding protein 2): Aebp2<Gt(BC0681)Wtsi>/Aebp2<+> PMID:21949878
- Ncoa3 (nuclear receptor coactivator 3): Ncoa3<tm1.1Bwo>/Ncoa3<tm1.1Bwo> PMID:20534466
- Alkbh1 (alkB homolog 1, histone H2A dioxygenase): Alkbh1<tm1b(EUCOMM)Hmgu>/Alkbh1<+>
- Cisd2 (CDGSH iron sulfur domain 2): Cisd2<tm1Tfts>/Cisd2<tm1Tfts> PMID:19451219
- Thra (thyroid hormone receptor alpha): Thra<tm1Brnt>/Thra<+> PMID:12869545
- Atp12a (ATPase, H+/K+ transporting, nongastric, alpha polypeptide): Atp12a<tm1Ges>/Atp12a<tm1Ges> PMID:9449685
- Cdh23 (cadherin related 23 (otocadherin)): Cdh23<v>/Cdh23<v> PMID:5955164
- Dll1 (delta like canonical Notch ligand 1): Dll1<tm1Gos>/Dll1<+> PMID:19562077
- Ffar2 (free fatty acid receptor 2): Ffar2<tm2Lex>/Ffar2<tm2Lex> PMID:19917676
- Espn (espin): Espn<je>/Espn<je> PMID:5955164
- Gt(ROSA)26Sor (gene trap ROSA 26, Philippe Soriano): Gt(ROSA)26Sor<tm1.1(DUX4*)Plj>/Gt(ROSA)26Sor<tm1.1(DUX4*)Plj> PMID:29415061

Further genes annotated to more specific terms (65):
Dync1li1 Nsmf Gfus Nkx2-3 Slc26a3 Gdnf Gucy2c Foxp3 Nfkb1 Krt8 Trpv5 Gbp2b Gsdmd Hoxa11os Cldn17 Map3k8 Itpkb Mmp7 Sgk3 Gpa33 Mir139 Dst Il2 Reln Muc2
Lif Npy Muc13 Gnai2 Tcra Gatm Slc4a4 Prkdc Ptpn2 Lep Ptprc Elf3 Abcb1a Jak3 Rab8a Ace2 Ccr2 Gimap5 Pdyn Slc9a3 Khdrbs2 Ahr Cerk B3gnt6 Nfil3
Drd2 Slc18a2 Pcsk1 Tvp23b Myo5b Abhd11 Nlrp6 Mlxipl En2 Ckmt1 Cacnb4 Nlrp9b Npy6r Il2ra Epcam

Identifier: MP:0003866
Synonyms: abnormal defaecation
Parent terms: is a abnormal digestive system physiology
Child terms with annotated genes: constipation (4); fecal incontinence (1); diarrhea (48); abnormal defecation amount (15)
